# autistic disorder

Organism: Homo sapiens
Source: Harmonizome dataset DISEASES Text-mining Gene-Disease Association Evidence Scores
Set type: disease
Association: gene-disease associations from automated text-mining of biomedical literature
Measurement: association by text-mining

An autism spectrum disorder that is characterized by symptoms across all three symptom domains (communication, social, restricted repetitive interests and behaviors), delayed language development, and symptom onset prior to age 3 years. (Human Disease Ontology, DOID_12849)

Genes (856):
NLGN3, MECP2, NRXN1, SHANK3, FMR1, OXTR, RELN, NLGN4X, SLC25A12, GABRB3, CNTNAP2, SLC6A4, CARS1, UBE3A, AUTS2, CYFIP1, TSC2, AVPR1A, NLGN1, ATG4C, GRM5, EN2, GABRG3, OXT, IL1RAPL1,
BDNF, CADPS2, SHANK2, HOXA1, NRXN3, CARS2, CHD8, TSC1, GABRA5, CNTN4, NLGN2, SHANK1, IMMP2L, DOCK4, MACROD2, FOXP2, SYNGAP1, NBEA, CHRNA7, RAI1, RBFOX1, APPL1, CACNA1C, PVALB, SLC6A8,
MTOR, SNRPN, DIPK2A, GABRG1, NRXN2, GAD1, CDH8, TAS2R1, CAPS2, DISC1, BCKDK, WNT2, PTEN, DRD4, DIPK2B, GABRB1, GABRA4, NLGN4Y, ANK3, HOXB1, CDH9, HTR2A, DLX1, NRCAM, SCAMP5,
ATP10A, FCN3, ARX, SLC9A6, KCTD13, ADSL, NPS, UPF3B, CHRFAM7A, DLX5, TBR1, PTCHD1, MAOA, TPH2, SLC9A9, ZNF804A, NDE1, TMLHE, CEP41, STRN4, MDGA2, CDKL5, LRFN5, AHI1, NSMCE3,
DLGAP2, COPG2, SEMA5A, GRIK2, ABCA7, DBF4B, SUSD4, RNF216P1, RBFA, GABBR2, DLX6, ASMT, DIPK1B, FBXO33, DIPK1C, CCDC7, UNKL, SFT2D1, SLC38A10, TAS2R3, CNPY1, ST7-OT4, TSSK3, CTTNBP2, F10,
CD99L2, ATP13A4, FARP2, KCND2, JAKMIP1, PHF8, UPF3A, YWHAE, NIPA2, ZNF232, NXPH1, MARK1, CDH10, TMEM130, PNPLA4, ZNF507, NDN, HRAS, UBL7, FAM168B, DLG3, MAB21L1, TSPOAP1, FAM174B, GRIN2B,
NPAS4, WIZ, LSG1, LRRN3, CSN1S1, MBP, HTR5A, ST7, AMER3, GAMT, JARID2, GLO1, FAM43A, C4B, MCPH1, TTLL11, PAFAH1B1, FAM120C, GABRA1, KIRREL3, PCDHB4, PCDH10, NTF3, KLF16, ZNF18,
LRFN4, IFT22, RAB11FIP5, PPP1R10P1, GABRB2, SCN1A, AVPR1B, HTR1A, PTER, DIPK1A, NCKAP5L, KDM5C, EFR3A, GABRA2, GRM1, SLC25A24, NIPA1, RAPGEF4, ENTREP2, ADNP, TLE6, APBA2, TPH1, UPB1, EHMT1,
GPHN, FXR2, LRRTM4, KCNMB4, PPCDC, SLC32A1, SLC18A1, DRD3, GPR37L1, COQ5, COMT, SH3RF2, SLC1A1, MAPK8IP2, VIPR2, VLDLR, DDX60L, VAT1L, SEZ6L2, RBM33, ROBO2, GTF2I, PCDH11X, CELF3, ATRNL1,
ARID1B, HERC2, MBD6, HOMER1, FAM135B, TP53TG3, VIP, STXBP5, IGSF9, SLC35A3, ABAT, ATP2B2, AGAP1, LRRTM1, PCDH9, MNX1, NRP2, ARNT2, DGCR6, SLC1A7, ST8SIA6, ZNF277, VCX2, PCDHB1, CTTNBP2NL,
ASB1, NECAB2, ZNF407, TMEM185A, C15orf32, TET3, NTS, LRFN3, MRTFB, CTNNA3, CRK, STK39, SH2B1, DHCR7, DRD2, CACNG2, MYO16, STRN, GAD2, GBP6, AQP11, AMY1A, AMY1B, AMY1C, ARC,
HTR7, UNC80, JMJD7-PLA2G4B, KATNAL2, CD38, ITGB3, HOXD1, PCDH17, PLEKHB2, UPP2, SHROOM4, SCN2A, GABRA6, GPR155, FXR1, TAF1C, NCS1, PABPC5, NDUFB11, RAB2B, ADGRL3, FOXP1, MTF1, LRFN1, AFF2,
VCX3A, PCDH12, GRIA1, ZNF778, SUPT16H, CDH18, CLSTN2, SETD5, PLCB1, AVP, WNK3, DIAPH3, BAIAP2, ZNF214, SLC25A14, DOC2A, LAMB1, CNTN6, HTR2C, FBXO45, LRFN2, DCX, OPHN1, H3-7, LHX6,
PLD5, HTR2B, H3-3A, H3-3B, HUWE1, KCTD10, TNIK, DGCR8, GRPR, PLEKHG3, MDGA1, MPP3, SLC25A11, SNTG2, TCF20, POMC, EMX1, PAX6, CEBPD, RIMS3, HTR3C, SLC6A3, ADH6, KLHL17, FBXO15,
NTAN1, NETO1, UBE2S, GOLGA6A, GOLGA6B, GMDS, CNTNAP5, BSN, SEC23IP, STS, NGF, UBE2A, STMN4, MCF2L, RHEB, NF1, MYCBP2, PTPRZ1, TRARG1, MAGED1, ENDOD1, ACHE, TBL1X, KCNT2, NRG1,
EIF4E, GRIP1, CIBAR1, DDX60, PRKN, GLRA3, MBD4, NBEAL1, B3GNT7, SYN1, ZBTB20, PDE1A, CNTNAP1, RORA, PI4KA, RPP25, EXOC6B, CADPS, TBX1, UBE2K, SMG6, BFAR, SFI1, L1CAM, PRODH,
PSMC2, GPRIN2, ASTN2, CSNK1G2, SLITRK5, DYNC2I1, CDH15, NAALADL2, CADM1, OTX1, NFKBID, RNASE2, DIP2A, DRD5, GABRG2, ROBO3, PDXK, PTPN12, HEPACAM, CNTNAP4, CUL4B, PDE4B, GRIA2, PTPRD, ZMYND11,
MTHFR, LRRTM2, INPP1, TNRC6B, CACNB2, RAB39B, DRG2, DBH, GRM8, ORC5, OFCC1, HMOX2, ZNF711, OMG, IQSEC2, AKT1, FAM215A, PEG10, ATP5MC3, BCAS2, NTF4, FGF22, DCLK2, CDH13, TANC1,
BAIAP3, RNF40, DLG4, TUBGCP5, LAMC3, SIM1, AQP12A, SORCS2, PLXNA4, GPX1, EFS, KIAA0319L, RBM8A, APOBEC3C, LIG3, SYN3, CEP290, EFHC2, MGAM, GTF2IRD2, MYO1D, SHH, ADCYAP1, NRG3, MCTP2,
CREB1, IMPA2, DPP6, SIN3A, ASXL3, GPX5, WDR11, GPX4, AP1S2, PLAUR, RFX4, CLTCL1, COBL, KLF7, ZNF674, GABRD, AP1S1, CDH12, RAC1, TBX6, DLGAP1, CALB1, GPR50, LMO4, KIF1C,
SDK1, GFAP, PCDH20, CRH, CPA5, GRID1, CSMD3, HNRNPUL1, GABRR2, ADARB2, C2CD4A, GP1BB, KIF1A, SARM1, NXN, FOS, GLRX3, GCHFR, SCN11A, TLE2, CACNA1H, TBC1D7, ERBB4, CSMD1, TET1,
SCTR, CSDE1, ARSL, SLC1A5, SRPK2, LRPAP1, PTPRG, APP, PCDH11Y, AMBRA1, PRRG4, KCNH5, CNR1, SETDB2, ERBIN, LRRTM3, GJD2, CA4, ANAPC1, DNAJC19, ATRX, GRIK4, MARCHF8, ARHGEF4, PTPN11,
KCNJ3, MYO9A, CYFIP2, MAP4K3, ARAF, SETD1A, FABP7, ATP1A2, AP4M1, MAG, FARP1, NDEL1, LIN7C, HMGN1, UBE3B, ARHGAP24, LRRN1, NALCN, PRRT2, GLRB, GABRR1, ZNF182, MKRN3, SPACA5B, USP9X,
GRM3, RPS6, NXF5, ARHGEF9, RPL10, GABRP, TH, IFI16, VCX, GINS2, MED13L, RBAK, GNAO1, D2HGDH, BCHE, MMD2, IPO13, HSPA6, PSD3, PTPN5, RPS6KA6, CTCF, MYT1L, CADM2, NTRK3,
HOXD12, NTNG1, MAP7, GRIK3, STX1A, NAPEPLD, PCDH7, KCNT1, BRD1, CHRNA4, AR, TGIF1, MET, PDLIM4, UBN1, CHRNA2, PCLO, EPHA3, NUDT9, POU6F2, MAPK3, HTR6, PRICKLE2, PPP1R1B, TLE1,
CALM1, LNPEP, FAAH, ARL2BP, MAST4, MTX2, DDX39A, TRIM45, GRM4, HPCAL1, STATH, KCNB1, FLAD1, NCOA2, PTPN9, IPO8, ANKRD11, NTNG2, NPTX2, DPYD, SULT2B1, BMPER, TNS1, ELP3, MTNR1B,
RAC3, AOAH, SLC1A2, NPTX1, CHURC1, AS3MT, GNAL, NXF1, EN1, TBC1D24, VCX3B, ITPR3, PCDH1, TAF1L, HTR1D, QPRT, APOBEC3A, ARHGEF10, TRAPPC9, CELF4, PON1, CNTN5, STK17B, OPRM1, SLC17A6,
HLA-DRB4, CD79A, LAMA1, UCHL5, GABRA3, HYDIN, SYN2, TRIM33, GABARAPL1, PPP3CC, ARID2, HERC1, BAZ1B, TKT, PEX16, PASK, NOBOX, HTN1, SLC25A27, TSNAX, SOD2, MFGE8, CLIC4, PENK, SLC1A3,
ATP5F1A, RICTOR, PAK3, ELP1, DPYSL2, EPHB3, TDO2, PPP1R10, KCND3, SOX11, ACTB, SMOC1, NDUFS1, HOXD11, DTNBP1, OPRD1, STAU1, ST8SIA2, RP1L1, DGCR2, ADRA2A, NXF2, NXF2B, TOMM20, GAP43,
PANX2, EIF4G1, MAP4K2, LXN, RAB18, SNAPIN, NPAS3, DRD1, ANOS1, SLC16A2, ANK1, CMIP, CALM3, MTNR1A, MAGEA9, CALM2, MAGEA9B, RAB4A, SND1, SETDB1, IGF1, NPY5R, SLC17A5, BAMBI, ZHX2,
GADD45B, TCERG1, ACTG1, ARVCF, MTR, SNRNP70, PRKCI, PARL, ADA, SEPTIN5, C1QC, RBFOX3, SRPX2, ZNF212, SLC30A4, CHRNA6, CPLX1, LHX1, HNF1B, ARPP21, PDLIM1, GABPB1, NPY, DNER, KMT2E,
ARHGEF19, GZMM, HLA-C, VAMP1, FABP3, PDE7B, NIPBL, DPP10, ACTR2, GNA15, SLC18A2, PRLH, ALDH5A1, SETD2, DDX11L8, FAN1, PDZK1, DDX11, WAC, UNC13A, KCNQ2, GLRA2, SLC17A7, CHRNB3, ICA1,
NEUROG2, PRICKLE1, PSD, MAPK13, MOBP, RHOD, NDUFV2, SCN8A, UBE2I, MAN2C1, CAPRIN2, FGA, ITIH3, ACSL4, NAV1, DROSHA, KCNQ5, LAP3, GTF2IRD1, ERC1, SLC9A7, CYREN, SH3TC2, LRPPRC, PXDN,
MAPRE2, MSI2, EPS8, CPA1, FBXO44, GNA11, HCFC1, SHOX2, RBM10, NCAM1, DTNA, GSTA3, FGF17, GSTA2, POU4F3, DNAH8, GSTA4, SEMA6A, CUL5, MRPS7, COL8A1, RASGRF1, APBA1, CASK, GSTA1,
PNPO, SETBP1, AKAP17A, TAC1, SUCLG1, USP6
